spermatogenic failure 28
Homo sapiens, Alliance of Genome Resources disease annotations

A spermatogenic failure characterized by nonobstructive azoospermia and a Sertoli cell-only phenotype in testes that has material basis in homozygous or compound heterozygous mutation in the FANCM gene on chromosome 14q21.2.

Identifier: DOID:0111916
Synonyms: SPGF28
Parent terms: is a autosomal recessive disease; is a spermatogenic failure
Evidence codes: IAGP association of genotype and phenotype

Associated genes (1):
- FANCM (FA complementation group M): implicated, IAGP
